positive regulation of branching morphogenesis of a nerve
Rattus norvegicus, Gene Ontology annotations

Any process that activates or increases the frequency, rate or extent of branching morphogenesis of a nerve.

Identifier: GO:1905492
Synonyms: up regulation of branching morphogenesis of a nerve; up-regulation of branching morphogenesis of a nerve; upregulation of branching morphogenesis of a nerve
Parent terms: is a positive regulation of developmental process; is a positive regulation of multicellular organismal process; is a regulation of branching morphogenesis of a nerve
Regulates: positively regulates branching morphogenesis of a nerve
Aspect: biological process
Evidence codes: IEA electronic annotation; IMP mutant phenotype; ISO sequence orthology

Genes annotated directly (2):
- Map3k13 (mitogen-activated protein kinase kinase kinase 13): involved in, IEA; ISO
- Mecp2 (methyl CpG binding protein 2): involved in, IMP PMID:19442733
